Organism: Homo sapiens
Source: miEAA, GO Annotations indirect mature

microRNAs (83):
- hsa-miR-4768-3p
- hsa-miR-98-5p
- hsa-miR-1305
- hsa-miR-103a-3p
- hsa-miR-520g-3p
- hsa-miR-100-5p
- hsa-miR-6820-3p
- hsa-miR-15a-5p
- hsa-miR-92b-3p
- hsa-miR-211-5p
- hsa-miR-20a-5p
- hsa-miR-4501
- hsa-miR-8066
- hsa-miR-374b-3p
- hsa-miR-195-5p
- hsa-miR-26a-5p
- hsa-miR-6838-5p
- hsa-miR-4691-5p
- hsa-let-7c-5p
- hsa-miR-33b-5p
- hsa-miR-3616-5p
- hsa-miR-20b-5p
- hsa-miR-4287
- hsa-miR-497-5p
- hsa-miR-595
- hsa-miR-26b-5p
- hsa-miR-19a-3p
- hsa-miR-17-5p
- hsa-miR-128-3p
- hsa-miR-573
- hsa-miR-6749-3p
- hsa-miR-16-5p
- hsa-miR-613
- hsa-miR-33a-5p
- hsa-miR-376a-3p
- hsa-miR-27b-3p
- hsa-miR-21-5p
- hsa-miR-4795-5p
- hsa-miR-204-5p
- hsa-miR-92a-3p
- hsa-miR-15b-5p
- hsa-miR-25-3p
- hsa-miR-4685-3p
- hsa-miR-6735-3p
- hsa-miR-93-5p
- hsa-miR-545-3p
- hsa-miR-3124-3p
- hsa-miR-4524a-5p
- hsa-miR-3664-3p
- hsa-miR-519d-3p
- hsa-miR-3118
- hsa-miR-4524b-5p
- hsa-miR-3973
- hsa-miR-302a-3p
- hsa-miR-510-5p
- hsa-miR-1238-3p
- hsa-miR-33b-3p
- hsa-miR-33a-3p
- hsa-miR-503-5p
- hsa-miR-7108-5p
- hsa-miR-4775
- hsa-miR-590-5p
- hsa-miR-424-5p
- hsa-miR-3164
- hsa-miR-32-5p
- hsa-miR-644a
- hsa-miR-544a
- hsa-miR-148a-5p
- hsa-miR-1244
- hsa-miR-27a-3p
- hsa-miR-216a-5p
- hsa-miR-520h
- hsa-miR-134-5p
- hsa-miR-670-3p
- hsa-miR-6792-3p
- hsa-miR-6832-3p
- hsa-miR-217-5p
- hsa-miR-106b-5p
- hsa-miR-663b
- hsa-miR-4433a-3p
- hsa-miR-766-5p
- hsa-miR-646
- hsa-miR-185-5p

microRNA set: response to laminar fluid shear stress (GO:0034616)
